GO term: chloroplast elongation
Species: Arabidopsis thaliana
Database: Gene Ontology annotations
Description: Expansion of the chloroplast that usually precedes division.
Identifier: GO:0010151
Parent terms: is a chloroplast organization
Aspect: biological process
Evidence codes: IMP mutant phenotype

Genes annotated directly (2):
- CGA1 (cytokinin-responsive gata factor 1): involved in, IMP PMID:22811435
- GNC (GATA type zinc finger transcription factor family protein): involved in, IMP PMID:22811435
